Compounds and their targets, Probes & Drugs
Organism: Homo sapiens

PD155384: ALK (cellular pActivity 6.82)
PD155385: ALK (cellular pActivity 6.84)
TD-016: ALK (cellular pActivity 6.85)
PD155375: ALK (cellular pActivity 6.94)
TD-013: ALK (cellular pActivity 7.05)
PD155391: ALK (cellular pActivity 7.14)
PD155377: ALK (cellular pActivity 7.18)
PD155374: ALK (cellular pActivity 7.22)
PD155379: ALK (cellular pActivity 7.22)
PD155373: ALK (cellular pActivity 7.32)
PD155382: ALK (cellular pActivity 7.32)
PD155380: ALK (cellular pActivity 7.35)
AP-1: ALK (cellular pActivity 7.4)
TD-009: ALK (cellular pActivity 7.49)
PD142350: ALK (cellular pActivity 7.6)
PD142366: ALK (cellular pActivity 7.68)
TD-020: ALK (cellular pActivity 7.7)
TD-002: ALK (cellular pActivity 7.8)
PD142380: ALK (cellular pActivity 7.82)
PD142352: ALK (cellular pActivity 7.94)
PD142368: ALK (cellular pActivity 8.04)
PD142348: ALK (cellular pActivity 8.12)
PD142364: ALK (cellular pActivity 8.14)
PD155390: ALK (cellular pActivity 8.8)
MS4078: ALK (degrader; biochemical pActivity 7.72; cellular pActivity 7.72)
SIAIS001: ALK (degrader; biochemical pActivity 9.05; cellular pActivity 7.72)
unecritinib: ALK (inhibitor; biochemical pActivity 7.0)
PMID20483621C5g: ALK (inhibitor; biochemical pActivity 7.96); DCLK1 (inhibitor)
iruplinalkib: ALK (inhibitor; biochemical pActivity 8.0); EGFR (biochemical pActivity 7.46)
PMID20483621C5m: ALK (inhibitor; biochemical pActivity 8.0; cellular pActivity 6.6); BMP2K (inhibitor)
PMID20483621C5n: ALK (inhibitor; biochemical pActivity 8.0; cellular pActivity 6.82); MAP3K3 (inhibitor); DCLK3 (inhibitor)
envonalkib: ALK (inhibitor; biochemical pActivity 8.71); MET (biochemical pActivity 7.9)
dirozalkib: ALK (inhibitor; biochemical pActivity 8.77)
Zotizalkib: ALK (inhibitor; biochemical pActivity 8.85)
ficonalkib: ALK (inhibitor; biochemical pActivity 9.0)
neladalkib: ALK (inhibitor; biochemical pActivity 9.0)
PD004528: ALKBH2 (biochemical pActivity 4.06)
HUHS015: ALKBH3 (biochemical pActivity 6.17)
HUHS015: ALKBH3 (biochemical pActivity 6.17)
DDO-2728: ALKBH5 (biochemical pActivity 5.32)
